Gene group: Granins (SCG)
Species: Homo sapiens
Database: HGNC gene groups
Description: Granin (chromogranin and secretogranin) is a protein family of regulated secretory proteins ubiquitously found in the cores of amine and peptide hormone and neurotransmitter dense-core secretory vesicles. References: PMID:21862681.
Identifier: HGNC group 925

Members (8):
- CHGA (chromogranin A)
- CHGB (chromogranin B)
- GNAS (GNAS complex locus)
- PCSK1N (proprotein convertase subtilisin/kexin type 1 inhibitor)
- SCG2 (secretogranin II)
- SCG3 (secretogranin III)
- SCG5 (secretogranin V)
- VGF (VGF nerve growth factor inducible)
